Cyclic Neutropenia
Homo sapiens, Harmonizome dataset DisGeNET Gene-Disease Associations

Link: https://www.disgenet.org/browser/0/1/0/C0221023
Set type: disease
Association: gene-disease associations curated from genetic association studies
Measurement: genetic association by data aggregation from genome-wide association and other genetic association studies

Genes (50):
- ADA (adenosine deaminase)
- AGTR1 (angiotensin II receptor type 1)
- ALB (albumin)
- AURKA (aurora kinase A)
- C4A (complement C4A (Chido/Rodgers blood group))
- C4B (complement C4B (Chido/Rodgers blood group))
- C4B_2 (complement component 4B (Chido/Rodgers blood group), copy 2)
- CALR (calreticulin)
- CASP3 (caspase 3)
- CCND1 (cyclin D1)
- CD34 (CD34 molecule)
- CNDP1 (carnosine dipeptidase 1)
- COIL (coilin)
- CORT (cortistatin)
- CSF3 (colony stimulating factor 3)
- CSF3R (colony stimulating factor 3 receptor)
- DUOX2 (dual oxidase 2)
- EEA1 (early endosome antigen 1)
- ELANE (elastase, neutrophil expressed)
- FLT3 (fms related receptor tyrosine kinase 3)
- G6PC3 (glucose-6-phosphatase catalytic subunit 3)
- HOXB8 (homeobox B8)
- HTR1B (5-hydroxytryptamine receptor 1B)
- IL1R1 (interleukin 1 receptor type 1)
- KEAP1 (kelch like ECH associated protein 1)
- KRAS (KRas proto-oncogene, GTPase)
- LEF1 (lymphoid enhancer binding factor 1)
- LHX4 (LIM homeobox 4)
- LIMK2 (LIM domain kinase 2)
- LRRC4C (leucine rich repeat containing 4C)
- MAPK8 (mitogen-activated protein kinase 8)
- MPZ (myelin protein zero)
- NFE2L2 (NFE2 like bZIP transcription factor 2)
- NPM1 (nucleophosmin 1)
- NT5C1A (5'-nucleotidase, cytosolic IA)
- PAX6 (paired box 6)
- PGR (progesterone receptor)
- PNP (purine nucleoside phosphorylase)
- POMC (proopiomelanocortin)
- PPARG (peroxisome proliferator activated receptor gamma)
- PRKAA1 (protein kinase AMP-activated catalytic subunit alpha 1)
- PRKAA2 (protein kinase AMP-activated catalytic subunit alpha 2)
- PRKAB1 (protein kinase AMP-activated non-catalytic subunit beta 1)
- PRPF31 (pre-mRNA processing factor 31)
- PTGS2 (prostaglandin-endoperoxide synthase 2)
- SHH (sonic hedgehog signaling molecule)
- SLC35A2 (solute carrier family 35 member A2)
- TNF (tumor necrosis factor)
- UGT1A1 (UDP glucuronosyltransferase family 1 member A1)
- WDR48 (WD repeat domain 48)
